# TG(24:1(15Z)/20:4(8Z,11Z,14Z,17Z)/18:4(6Z,9Z,12Z,15Z))

Organism: Homo sapiens
Source: Harmonizome dataset HMDB Metabolites of Enzymes
Set type: metabolite
Association: protein-metabolite associations by manual literature curation
Measurement: association by literature curation

Genes (34):
- APOA4 (apolipoprotein A4)
- APOA1 (apolipoprotein A1)
- CD36 (CD36 molecule (CD36 blood group))
- MOGAT3 (monoacylglycerol O-acyltransferase 3)
- MTTP (microsomal triglyceride transfer protein)
- P4HB (prolyl 4-hydroxylase subunit beta)
- CETP (cholesteryl ester transfer protein)
- PLB1 (phospholipase B1)
- PNLIPRP1 (pancreatic lipase related protein 1)
- PNLIPRP2 (pancreatic lipase related protein 2 (gene/pseudogene))
- LIPF (lipase F, gastric type)
- CPT1A (carnitine palmitoyltransferase 1A)
- PNLIP (pancreatic lipase)
- PNPLA4 (patatin like domain 4, phospholipase and triacylglycerol lipase)
- LIPE (lipase E, hormone sensitive type)
- APOE (apolipoprotein E)
- DGAT1 (diacylglycerol O-acyltransferase 1)
- MOGAT1 (monoacylglycerol O-acyltransferase 1)
- APOA5 (apolipoprotein A5)
- LPL (lipoprotein lipase)
- CPT1B (carnitine palmitoyltransferase 1B)
- CEL (carboxyl ester lipase)
- PNPLA3 (patatin like domain 3, 1-acylglycerol-3-phosphate O-acyltransferase)
- CPT2 (carnitine palmitoyltransferase 2)
- MOGAT2 (monoacylglycerol O-acyltransferase 2)
- CES1 (carboxylesterase 1)
- APOB (apolipoprotein B)
- SLC27A1 (solute carrier family 27 member 1)
- LIPG (lipase G, endothelial type)
- DGAT2 (diacylglycerol O-acyltransferase 2)
- LIPC (lipase C, hepatic type)
- MGLL (monoglyceride lipase)
- APOC3 (apolipoprotein C3)
- LIPA (lipase A, lysosomal acid type)

Link: http://www.hmdb.ca/metabolites/HMDB52327
